# ZSCAN4 (zinc finger and SCAN domain containing 4)

Organism: Homo sapiens
Source: ChEA3 tissue library, lymphatic
Content: genes co-expressed with the factor in samples of this tissue

Co-expressed genes (300):
PTGS2, SV2B, ENTREP1, RAPGEF4, ACKR4, DNAJC18, CXCL2, APOD, PLN, NDNF, PLA2G4A, OGN, LHFPL6, GDF3, SELP, RAMP2, IL33, OLFML1, OMD, ANGPTL1, AC003682.17, HERC2P9, TUBAL3, FMOD, RIPPLY2,
LVRN, RAMP3, MFAP4, TMEM47, SCARA3, PRELP, SFRP1, HMGB3P10, ANGPTL5, FAM180B, RNF13, BMP5, GLT8D2, OXGR1, KLF4, CCN5, NRN1, OSR2, CTSK, EMCN, SNCAIP, CYP4X1, HAS3, BMERB1, PDLIM3,
FAM180A, TMOD1, NDUFS4, CFD, CPXM2, MYOC, EGR1, NXPH3, PLCXD3, LRRC70, SLMAP, MFAP5, RPL31P57, RP11-481H12.1, JAM2, NTS, PDE1A, MSRB3, CASQ2, SCN3B, DCAF12L2, PLAC9, SGCE, SBSPON, MGP,
TPPP3, HMGCLL1, XG, RASSF9, HRCT1, ECM2, TCEAL1, FXYD1, ARL2, RPL9P31, SORBS1, NEXN, ALDH1A2, LGALS3, CCDC3, ANKRD29, PDGFC, TMEM252, BCL2L2, GDF10, RERG, NMNAT2, PTCHD3, ZIC4, CXCL14,
KLF11, TCEAL4, IGFBP6, C1QTNF7, PRKAA2, RP11-145O15.2, SCRG1, ABCA10, GPC3, ACKR3, DOK5, GDF6, GSTM5, C1QTNF2, KITLG, ZFP2, PLA1A, PI16, DSTN, CRTAP, CNN1, PMP22, CPE, CRYAB, MEOX2,
TSPAN7, SCARA5, EDIL3, SOX7, CLEC3B, HSPB3, AQP1, ATP1A2, ACTA2, PLA2G5, HTR2A, RP11-170M17.2, PODN, TPM2, TMEM35A, PALMD, FILIP1L, HSPB2-C11orf52, SGK1, C11orf87, ITGB4, CSGALNACT1, TCEAL7, TNXB, KCNMB1,
RAB9B, APCDD1, SHISAL1, IER3, RASL12, PPP1R14A, CFL2, DCN, DNAJC5G, RP11-10G12.1, PID1, IGSF10, ELK3, VEGFD, RPE65, MMP28, OLFML3, USP53, PDGFRL, CYBRD1, MMP27, C1orf54, SPARCL1, ST8SIA6, PGM5,
SMOC2, SGCA, AC092718.1, PHYHIP, SMIM10, GLRB, FHL5, CDON, SLC60A1, NTN1, PLPP3, GSC, AC018738.2, RP11-169D4.3, AGTR1, THBS4, ESD, LMOD1, ADAM33, STXBP6, LNP1, IQCK, MYLK, COLEC12, TCEAL3,
SPEG, MYOCD, LAPTM4A, MAOB, PCDHB16, NPTN, HOXC10, DES, FAXDC2, IRAG1, DAB1, FOXP2, HSPB2, SCUBE3, SNCG, KRT16P6, PDZRN3, ANGPTL2, SOD3, GAS1, PDGFD, MXRA8, HOXA5, ADCY4, CYYR1,
DBNDD2, RP11-345J13.1, GSTM3, TRIM54, CCL8, FZD10, LMX1A, COX7A1, MYLKP1, ROBO3, DMRT3, PNCK, CD300LG, GSTA3, HES1, ATF3, PCDHB7, TMEM100, SH3BGR, KCNS2, DPT, PCDHB4, CHRDL1, CD200, CPQ,
CSRP1, PTGIS, NUDT4, ADGRL3, BDH2, ACTG2, CLIC2, HTR2B, EGR2, PARM1, CPED1, RXRG, ERLEC1, RP11-136C24.3, DBX2, PLCB4, GADD45B, PCOLCE2, GPR17, CAP2, HEY2, AC013461.1, VIT, SELENOM, CTC-232H10.1,
KCNT2, CCN3, EGR3, MPP7, PLAAT1, CHMP3, ADIRF, HPSE2, SELENOW, CHSY1, CD34, KLF10, TBX5, GINM1, MGST3, CH17-140K24.8, GPNMB, AOC3, HERC2P2, PPL, NIPAL2, KANK2, RAPGEF3, TENT5B, GAS6
